Kinome_1443
Homo sapiens, DSigDB

Evidence: kinase inhibitor profiling, Roche panel

Targets (2):
- PRKACA (protein kinase cAMP-activated catalytic subunit alpha): Ki 12.5893 nM
- ROCK2 (Rho associated coiled-coil containing protein kinase 2): Ki 3.98107 nM
